Organism: Mus musculus
Source: Gene Ontology annotations
Aspect: cellular component
Evidence codes: IBA biological aspect of ancestor; IDA direct assay; IEA electronic annotation; ISO sequence orthology

Genes annotated directly (7):
- Dmd (dystrophin, muscular dystrophy): part of, IDA PMID:7890770; IBA; ISO; IEA
- Krt19 (keratin 19): part of, ISO; IEA
- Krt8 (keratin 8): part of, ISO
- Pgm5 (phosphoglucomutase 5): part of, IDA PMID:7890770
- Sgca: part of, IEA
- Sspn (sarcospan): part of, IEA
- Utrn (utrophin): part of, IDA PMID:7890770; IBA

Genes annotated directly: part of, IBA (6):
Sntg1 Sntg2 Sntb2 Sntb1 Drp2 Snta1

Genes annotated directly: part of, IEA; ISO (5):
Cav3, Dag1, Sgcb, Sgcd, Sgce

Further genes annotated to more specific terms (3):
- Dtna (dystrobrevin alpha)
- Sgcg
- Sgcz (sarcoglycan zeta)

GO term: dystrophin-associated glycoprotein complex
A multiprotein complex that forms a strong mechanical link between the cytoskeleton and extracellular matrix; typical of, but not confined to, muscle cells. The complex is composed of transmembrane, cytoplasmic, and extracellular proteins, including dystrophin, sarcoglycans, dystroglycan, dystrobrevins, syntrophins, sarcospan, caveolin-3, and NO synthase.
Identifier: GO:0016010
Synonyms: DGC; dystrophin glycoprotein complex
Parent terms: is a glycoprotein complex; is a plasma membrane protein complex
Child terms with annotated genes: dystroglycan complex (7); syntrophin complex (2); dystrobrevin complex (1)
